Organism: Homo sapiens
Source: Harmonizome dataset PFOCR Pathway Figure Associations 2024
Set type: pathway
Association: protein-pathway associations extracted from figures in published literature
Measurement: association by literature curation

Genes (28):
SPP1, GAL, TGFBR3, TGFBR2, BAMBI, SMAD5, SKIL, CREBBP, RUNX2, STAT3, FST, SMAD1, LIF, SKI, ENG, IFNG, NOG, EGF, INHBA, SMAD3, WNT11, FOS, SMAD2, BMP4, JUN,
RUNX3, FOXH1, TNF

Gene list: PMC3103347__F5
Effect of SCGB3A2 on TGFB signaling pathway (Pathway Figure Optical Character Recognition, )
Study: PMC3103347
Link: https://pfocr.wikipathways.org/figures/PMC3103347__F5.html
